Organism: Homo sapiens
Source: Enrichr library DisGeNET
Set type: genes associated with a disease
Resource: https://www.disgenet.org

Genes (19):
- AVPR2 (arginine vasopressin receptor 2)
- CLCN5 (Cl-/H+ antiporter 5)
- CTNS (cystinosin, lysosomal cystine transporter)
- CYP24A1 (cytochrome P450 family 24 subfamily A member 1)
- DMP1 (dentin matrix acidic phosphoprotein 1)
- ENPP1 (ectonucleotide pyrophosphatase/phosphodiesterase 1)
- FAH (fumarylacetoacetate hydrolase)
- FAM20C (FAM20C golgi associated secretory pathway kinase)
- FGF23 (fibroblast growth factor 23)
- HNF4A (hepatocyte nuclear factor 4 alpha)
- HRAS (HRas proto-oncogene, GTPase)
- KRAS (KRas proto-oncogene, GTPase)
- MEPE (matrix extracellular phosphoglycoprotein)
- NRAS (NRAS proto-oncogene, GTPase)
- PHEX (phosphate regulating endopeptidase X-linked)
- PTH (parathyroid hormone)
- SERPINF1 (serpin family F member 1)
- SLC34A3 (solute carrier family 34 member 3)
- VDR (vitamin D receptor)

Gene set: Hypophosphatemic Rickets
